Organism: Sus scrofa
Source: Gene Ontology annotations
Aspect: biological process
Evidence codes: ISS sequence or structural similarity

Genes annotated directly (1):
- CH25H (cholesterol 25-hydroxylase): involved in, ISS

GO term: negative regulation of fusion of virus membrane with host plasma membrane
Any process that stops, prevents or reduces the frequency, rate or extent of fusion of virus membrane with host plasma membrane.
Identifier: GO:1903914
Synonyms: down regulation of fusion of virus membrane with host plasma membrane; down regulation of viral envelope fusion with host cell membrane; down regulation of viral envelope fusion with host membrane; down regulation of viral envelope fusion with host plasma membrane; down regulation of viral penetration via membrane fusion; down-regulation of fusion of virus membrane with host plasma membrane
Parent terms: is a negative regulation of viral process; is a negative regulation of cellular component organization; is a regulation of fusion of virus membrane with host plasma membrane
Regulates: negatively regulates fusion of virus membrane with host plasma membrane; negatively regulates symbiont entry into host cell
